# UCCUGGC

Organism: Mus musculus
Source: miEAA, miRBase Seed family mature

microRNAs (1):
mmu-miR-3113-5p
